# regulation of gastrulation (GO:0010470)

Organism: Caenorhabditis elegans
Source: WormEnrichr library GO Biological Process GeneRIF Predicted zscore
Set type: genes predicted for the term from their co-expression with genes already linked to it

Genes (200):
afd-1, ama-1, ani-1, apr-1, arid-1, atg-9, atm-1, attf-3, B0511.12, baz-2, bltp-2, C06B8.7, cam-1, cbp-1, ccar-1, ccr-4, cdc-25.2, cdh-4, chd-3, chd-7, cip-2A, citk-1, citk-2, cmtr-1, cnk-1,
cnt-2, coh-1, cpt-1, crb-1, crml-1, csk-1, dcap-2, depd-5, dhhc-8, dip-2, dlg-1, dpy-21, dpy-28, ebax-1, efn-4, egl-27, emb-5, F12F6.1, F31A3.5, F46H5.4, F56C9.10, fnip-2, fzr-1, gck-4, gei-4,
gei-8, gex-2, gld-4, gldi-3, gls-1, grdn-1, gsox-1, H05C05.1, hcp-1, hcp-6, hda-1, hecd-1, hex-3, him-1, hmp-1, hmp-2, hpo-11, hrpr-1, hrpu-1, hsr-9, icp-1, ifet-1, igcm-3, inx-3, isw-1,
jmjd-2, K10C3.4, kin-4, lam-3, lat-1, let-418, let-526, let-711, let-765, lex-1, lin-13, lin-36, lin-38, M03C11.3, M106.2, mab-20, maco-1, magi-1, mask-1, math-33, mbk-2, mcd-1, mcm-2, mcm-7, mel-11,
mel-28, mep-1, mig-38, mrck-1, mtm-3, nhl-2, nlr-1, noca-1, npp-10, npp-14, npp-21, npp-3, npp-7, npp-8, nurf-1, par-3, par-4, pat-3, pbrm-1, phf-10, pis-1, plx-1, pole-1, ppm-1.D, pqe-1,
pqn-20, pqn-59, pqn-65, pqn-87, prp-8, ptp-3, R09E10.5, rbc-2, rbm-26, rbr-2, rga-4, rga-9, rgr-1, rig-4, sam-10, sas-1, sax-2, sax-3, scc-2, scc-3, sdc-3, set-16, set-26, sfa-1, sin-3,
sma-1, smc-3, smc-4, smk-1, snf-6, snrp-200, sop-3, spat-3, spc-1, spt-5, sptf-3, src-1, srgp-1, ssl-1, sumv-1, sup-17, sup-26, sur-2, swsn-4, swsn-7, T24B8.7, taf-6.2, tam-1, ten-1, tim-1,
tlk-1, tmem-131, tol-1, top-2, trcs-2, tres-1, trpp-9, trr-1, tsct-2, ubr-5, unc-34, unc-40, unc-71, unc-84, vab-1, W04A8.6, wnk-1, wve-1, xpo-1, Y48G1C.8, Y50D7A.8, Y77E11A.7, zfp-1, ZK688.5, ztf-6
